adherens junction organization
Rattus norvegicus, Gene Ontology annotations

A process that is carried out at the cellular level which results in the assembly, arrangement of constituent parts, or disassembly of an adherens junction. An adherens junction is a cell-cell junction composed of the epithelial cadherin-catenin complex at which the cytoplasmic face of the plasma membrane is attached to actin filaments.

Identifier: GO:0034332
Synonyms: adherens junction organisation
Parent terms: is a cell-cell junction organization
Child terms with annotated genes: adherens junction assembly (15); adherens junction maintenance (9); adherens junction disassembly (1)
Aspect: biological process
Evidence codes: IBA biological aspect of ancestor; IEA electronic annotation; IEP expression pattern; ISO sequence orthology

Genes annotated directly (9):
- Adam10 (ADAM metallopeptidase domain 10): involved in, ISO
- Cdh1 (cadherin 1): involved in, IBA; IEA; ISO
- Cdh5 (cadherin 5): involved in, IEA; ISO
- Csk (C-terminal Src kinase): involved in, IEP PMID:15389520; IBA
- Efnb2 (ephrin B2): involved in, ISO
- Epha4 (Eph receptor A4): involved in, IEA; ISO
- Flot1 (flotillin 1): involved in, IEA; ISO
- Plec (plectin): involved in, ISO
- Src (SRC proto-oncogene, non-receptor tyrosine kinase): involved in, IEP PMID:15389520

Genes annotated directly: involved in, IBA (15):
Cdh11, Cdh22, Cdh15, Cdh9, Cdh6, Cdh2, Cdh17, Cdh18, Cdh10, Cdh24, Cdh20, Cdh8, Cdh13, Cdh7, Cdh12

Genes annotated directly: acts upstream of or within, ISO (6):
- Cdc42 (cell division cycle 42)
- Specc1l (sperm antigen with calponin homology and coiled-coil domains 1-like)
- Ctnnb1 (catenin beta 1)
- Numbl (NUMB-like, endocytic adaptor protein)
- Dsp (desmoplakin)
- Numb (NUMB, endocytic adaptor protein)

Further genes annotated to more specific terms (23):
Abi2, Pak2, Smad7, Mtss1, Fer, Pkp2, Dsg3, Hipk1, Clmp, Dlg5, Vcl, Plekha7, Camsap3, Kifc3, Fermt2, Jam3, Afdn, Tbcd, Inava, Ramp2, Tjp1, Zfp703, Actb
